microRNA set: FNDC3B
Species: Homo sapiens
Database: miEAA, NPInter mature

microRNAs (132):
hsa-miR-548d-3p, hsa-miR-557, hsa-miR-148b-3p, hsa-miR-340-3p, hsa-miR-106b-3p, hsa-miR-30e-3p, hsa-miR-578, hsa-miR-181a-3p, hsa-miR-20b-3p, hsa-miR-34b-3p, hsa-miR-938, hsa-miR-570-3p, hsa-miR-548a-5p, hsa-miR-450b-3p, hsa-miR-3118, hsa-miR-495-3p, hsa-miR-675-3p, hsa-miR-518c-3p, hsa-miR-545-3p, hsa-miR-129-5p, hsa-miR-3161, hsa-miR-548i, hsa-miR-548g-3p, hsa-miR-140-3p, hsa-miR-129-2-3p,
hsa-miR-4277, hsa-miR-183-3p, hsa-miR-103a-2-5p, hsa-miR-200b-3p, hsa-miR-551b-3p, hsa-miR-548j-5p, hsa-miR-4299, hsa-miR-363-3p, hsa-miR-4770, hsa-miR-19b-1-5p, hsa-miR-489-3p, hsa-miR-665, hsa-miR-92b-3p, hsa-miR-548h-5p, hsa-miR-559, hsa-miR-4310, hsa-miR-501-3p, hsa-miR-130b-3p, hsa-miR-573, hsa-miR-618, hsa-miR-580-3p, hsa-miR-3065-3p, hsa-miR-507, hsa-miR-216b-5p, hsa-miR-338-3p,
hsa-miR-502-3p, hsa-miR-30b-3p, hsa-miR-568, hsa-miR-200a-3p, hsa-miR-429, hsa-miR-297, hsa-miR-548c-3p, hsa-miR-196b-3p, hsa-miR-92a-1-5p, hsa-miR-3128, hsa-miR-520d-3p, hsa-miR-373-3p, hsa-miR-4307, hsa-miR-616-3p, hsa-miR-330-3p, hsa-miR-624-3p, hsa-miR-3143, hsa-miR-643, hsa-miR-3152-3p, hsa-miR-378a-5p, hsa-miR-1244, hsa-miR-365a-3p, hsa-miR-1537-3p, hsa-miR-30d-3p, hsa-miR-548w,
hsa-miR-497-3p, hsa-miR-548b-3p, hsa-miR-548u, hsa-miR-365b-3p, hsa-miR-584-5p, hsa-miR-562, hsa-miR-30a-3p, hsa-miR-888-3p, hsa-miR-524-3p, hsa-miR-181b-5p, hsa-miR-141-3p, hsa-miR-543, hsa-miR-33a-3p, hsa-miR-374b-3p, hsa-miR-561-3p, hsa-miR-200c-3p, hsa-miR-146b-3p, hsa-miR-3156-5p, hsa-miR-548l, hsa-miR-802, hsa-miR-217-5p, hsa-miR-664a-3p, hsa-miR-4325, hsa-miR-30c-1-3p, hsa-miR-34c-5p,
hsa-miR-548k, hsa-miR-134-5p, hsa-miR-2909, hsa-miR-182-3p, hsa-miR-590-3p, hsa-miR-181c-3p, hsa-miR-491-3p, hsa-miR-409-3p, hsa-miR-298, hsa-miR-4282, hsa-miR-96-3p, hsa-miR-3122, hsa-miR-1271-5p, hsa-miR-1278, hsa-miR-641, hsa-miR-593-3p, hsa-miR-143-3p, hsa-miR-32-3p, hsa-miR-367-3p, hsa-miR-4262, hsa-miR-19a-3p, hsa-miR-1225-3p, hsa-miR-374a-3p, hsa-miR-1256, hsa-miR-3123,
hsa-miR-302a-3p, hsa-miR-25-3p, hsa-miR-181d-5p, hsa-miR-603, hsa-miR-6088, hsa-miR-760, hsa-miR-944
